# hindgut diverticulum endoderm

Organism: Mus musculus
Source: Alliance of Genome Resources curated wild-type expression
Aspect: anatomical structure

Genes expressed here (39):
- Ahnak (AHNAK nucleoprotein): (TS13, immunohistochemistry) PMID:14516657
- Bmp4 (bone morphogenetic protein 4): (TS13, RNA in situ) PMID:7915533
- Ccnd1 (cyclin D1): (TS12, RNA in situ) PMID:9603423
- Ccnd2 (cyclin D2): (TS12, RNA in situ) PMID:9603423
- Ccnd3 (cyclin D3): (TS12, RNA in situ) PMID:9603423
- Cdx1 (caudal type homeobox 1): (TS13, RNA in situ) PMID:17683524; (TS13, RT-PCR) PMID:17683524
- Cdx4 (caudal type homeobox 4): (TS13, RNA in situ) PMID:7902125; (TS13, immunohistochemistry) PMID:7902125
- Chst15 (carbohydrate sulfotransferase 15): (TS13, RNA in situ) PMID:17051481
- Cpn1 (carboxypeptidase N, polypeptide 1): (TS13, RNA in situ) PMID:19896480
- Cxcr4 (C-X-C motif chemokine receptor 4): (TS13, RNA in situ) PMID:10479460
- Cyp26a1 (cytochrome P450, family 26, subfamily a, polypeptide 1): (TS13, RT-PCR) PMID:17683524; (TS13, RNA in situ) PMID:17683524; 1 more
- Ddo (D-aspartate oxidase): (TS13, RNA in situ) PMID:22008794
- Dppa3 (developmental pluripotency-associated 3): (TS13, immunohistochemistry) PMID:22019303; (TS13, immunohistochemistry) PMID:28322735; 2 more
- Epha2 (Eph receptor A2): (TS13, RNA in situ) PMID:17576135
- Esrp1 (epithelial splicing regulatory protein 1): (TS12, RNA in situ) PMID:17328885
- Foxa2 (forkhead box A2): (TS12, immunohistochemistry) PMID:28322735
- Hoxb6 (homeobox B6): (TS13, RNA in situ) PMID:17683524; (TS13, RNA in situ) PMID:8770553; 1 more
- Ifitm3 (interferon induced transmembrane protein 3): (TS13, immunohistochemistry) PMID:23639725
- Kit (Kit proto-oncogene receptor tyrosine kinase): (TS13, RNA in situ) PMID:1713863
- Klf5 (Kruppel-like transcription factor 5): (TS13, RNA in situ) PMID:17576135
- Krt19 (keratin 19): (TS13, knock-in reporter) PMID:11062258
- Mcc (mutated in colorectal cancers): (TS13, knock-in reporter) PMID:22016184
- Msx1 (msh homeobox 1): (TS13, RNA in situ) PMID:27435625
- Msx2 (msh homeobox 2): (TS13, RNA in situ) PMID:27435625
- Nck2 (non-catalytic region of tyrosine kinase adaptor protein 2): (TS13, knock-in reporter) PMID:12808099
- Otx2 (orthodenticle homeobox 2): (TS13, RT-PCR) PMID:17683524
- Pou5f1 (POU domain, class 5, transcription factor 1): (TS12, immunohistochemistry) PMID:28322735
- Prrx2 (paired related homeobox 2): (TS13, RT-PCR) PMID:17683524
- Pyy (peptide YY): (TS13, RT-PCR) PMID:17683524
- Ripk4 (receptor-interacting serine-threonine kinase 4): (TS12, RNA in situ) PMID:17328885
- Runx1 (runt related transcription factor 1): (TS13, immunohistochemistry) PMID:28322735
- Shh (sonic hedgehog signaling molecule): (TS13, RNA in situ) PMID:7916661; (TS13, RNA in situ) PMID:11290295; 1 more
- Sox11 (SRY (sex determining region Y)-box 11): (TS13, RNA in situ) PMID:20596238
- Sox17 (SRY (sex determining region Y)-box 17): (TS13, immunohistochemistry) PMID:23824574; (TS12, immunohistochemistry) PMID:17328885; 4 more
- Sox4 (SRY (sex determining region Y)-box 4): (TS13, RNA in situ) PMID:20596238
- Tbx1 (T-box 1): (TS13, RT-PCR) PMID:17683524
- Tle3 (transducin-like enhancer of split 3): (TS12, RNA in situ) PMID:8989517
- Tmprss2 (transmembrane protease, serine 2): (TS13, RNA in situ) PMID:17576135
- Trh (thyrotropin releasing hormone): (TS13, RT-PCR) PMID:17683524; (TS13, RNA in situ) PMID:19896480

Identifier: EMAPA:16253
Parent terms: is a gut endoderm; part of hindgut diverticulum
